Gene set: equilibrioception
Species: Homo sapiens
Database: Harmonizome dataset GO Biological Process Annotations 2025
Description: The series of events required for an organism to receive an orientational stimulus, convert it to a molecular signal, and recognize and characterize the signal. Equilibrioception refers to a combination of processes by which an organism can perceive its orientation with respect to gravity. In animals, stimuli come from labyrinth system of the inner ears, monitoring the direction of motion; visual stimuli, with information on orientation and motion; pressure receptors, which tell the organism which body surfaces are in contact with the ground; and proprioceptive cues, which report which parts of the body are in motion. (Gene Ontology, GO_0050957)
Link: http://amigo.geneontology.org/amigo/term/GO:0050957
Set type: biological process
Association: gene-biological process associations from curated gene annotations
Measurement: association by literature curation

Genes (6):
CDH23, CLRN1, MYO7A, PCDH15, USH1C, USH1G
